GO term: LPPG:FO 2-phospho-L-lactate transferase activity
Species: Candida albicans SC5314
Database: Gene Ontology annotations
Description: Catalysis of the reaction: 7,8-didemethyl-8-hydroxy-5-deazariboflavin + lactyl-2-diphospho-5'-guanosine = coenzyme F420-0 + GMP.
Identifier: GO:0043743
Parent terms: is a phosphotransferase activity, alcohol group as acceptor
Aspect: molecular function
Evidence codes: IEA electronic annotation

Genes annotated directly (1):
- CAALFM_C701230CA (uncharacterized protein): enables, IEA
